Organism: Dictyostelium discoideum
Source: Gene Ontology annotations
Aspect: molecular function
Evidence codes: IBA biological aspect of ancestor; IEA electronic annotation

Genes annotated directly (2):
- DDB_G0267572 (hypothetical protein): enables, IBA
- rpl5 (60S ribosomal protein L5): enables, IEA

GO term: 5S rRNA binding
Binding to a 5S ribosomal RNA, the smallest RNA constituent of a ribosome.
Identifier: GO:0008097
Parent terms: is a rRNA binding
